Organism: Homo sapiens
Source: Probes & Drugs

Targets (4):
- FLT3 (fms related receptor tyrosine kinase 3): biochemical pActivity 7.26
- GAS6 (growth arrest specific 6): biochemical pActivity 6.6
- MERTK (MER proto-oncogene, tyrosine kinase): biochemical pActivity 8.37
- TYRO3 (TYRO3 protein tyrosine kinase): biochemical pActivity 6.25

Compound: UNC2881
